Breast_Harvell08_183genes
Homo sapiens, GeneSigDB

Supplemental Table 1.  E regulated genes that changed with AI and AI+TAM treatment

Tissue: Breast
Study organism: Human
Platform: affy_U133Plus2
Source paper: PMID 18338247, SuppTable11

Genes (149):
ABCA3, ABCD3, AC110619.2, ADAM28, ADAMTSL4, ADPRM, AKR1B10, AL132709.7, ANXA1, APTX, AR, ARHGEF16, ARID5B, ARTN, AURKA, BEX4, BHLHE40, BIN1, C19orf33, C3, C6orf141, CAP2, CCN1, CD79B, CDC14B,
CDC42EP3, CDK1, CDKN1A, CDKN1C, CELSR1, CFAP58, CISH, CKMT1A, CLDN5, CLU, CORO2A, CPVL, CRABP2, CRAT, CREB3L4, CSF2RB, CSRNP1, CTBP2, CTSS, CXCL3, CXCR4, CYP1B1, CYP2B6, CYP4F8, DCAF10,
DKK1, DSCC1, DST, DUSP1, DUSP6, DUSP7, E2F1, E2F8, EGR3, EPS8L1, ESPL1, EVL, EYS, F10, FAM13A, FCER1A, FIRRM, FKBP4, FLAD1, FOS, FOXA1, FYN, GABRR1, GATA3, GEM,
GPR183, H2BC12, H2BC21, H3C10, HERPUD1, IGF1R, IL1R1, ITGB6, ITM2C, JUN, KIF15, KIF2C, KIF4A, KLF4, KLF9, KRT7, L2HGDH, LEPR, LOX, MACC1, MAF, MAMDC2, MB, MITF, MKI67,
NCAPG, NCF4, NDRG4, NEDD9, NFATC1, NR2F1, OPCML, PIK3IP1, PLCL1, PLEKHA8, PLK4, PLTP, PRC1, PTGDR, PTGS1, RAB26, RAD51B, RAD54B, RCAN1, RGL1, RHOU, RRM2, RUBCNL, S100A9, SEL1L3,
SEMA6B, SENP6, SERPINA3, SFPQ, SGK1, SGPP1, SKAP2, SLC19A1, SOCS2, SPATA1, SPDEF, TENT5A, THBS1, THEMIS2, TIMELESS, TOP2A, TPPP, TREM1, TRIM10, TYMS, VAV3, VTCN1, ZFP36L2, ZNF696
